Curated Gene Ontology annotations of one organism
Evidence codes: ISS sequence or structural similarity

cytochrome-c oxidase activity (molecular function, GO:0004129)
- COII (Cytochrome c oxidase subunit 2): enables, ISS

mitochondrial inner membrane (cellular component, GO:0005743)
- COII: located in, ISS

Organism: Zootermopsis angusticollis
